Organism: Homo sapiens
Source: DSigDB
Evidence: PubChem bioassay activity

Targets (6):
- CHRM1 (cholinergic receptor muscarinic 1)
- CHRM4 (cholinergic receptor muscarinic 4)
- CHRM5 (cholinergic receptor muscarinic 5)
- EHMT2 (euchromatic histone lysine methyltransferase 2): Potency 0.631 uM
- ERAP1 (endoplasmic reticulum aminopeptidase 1)
- TRHR (thyrotropin releasing hormone receptor)

Compound: Oxotremorine M
